Curli-1 iModulon
Escherichia coli K-12 MG1655, iModulonDB, dataset precise1k

Regulator: RpoS and FliZ and CpxR and CsgD and BtsR
Function: Curli secretion and assembly
Category: Uncharacterized
Overlap with the known regulon: precision 100%, recall 86%
Method: independent component analysis of an RNA expression compendium
Expression variance explained: 0.39%

Member genes:
- csgG (b1037): curli secretion channel [Cell wall/membrane/envelope biogenesis]
- csgF (b1038): curli assembly component [Function unknown]
- csgE (b1039): curli transport specificity factor [Function unknown]
- csgD (b1040): DNA-binding transcriptional dual regulator CsgD [Transcription]
- csgB (b1041): curlin, minor subunit [Function unknown]
- csgA (b1042): curlin, major subunit [Function unknown]
